Organism: Homo sapiens
Source: DSigDB
Evidence: kinase inhibitor profiling, Roche panel

Targets (2):
- FLT3 (fms related receptor tyrosine kinase 3): Ki 12.5893 nM
- AURKB (aurora kinase B): Ki 6.30957 nM

Compound: Kinome_516
